Organism: Mus musculus
Source: miEAA, NPInter mature

microRNAs (4):
mmu-miR-1192, mmu-miR-140-3p, mmu-miR-495-3p, mmu-miR-6240

microRNA set: Otud7b
